# generalized intermediate epidermolysis bullosa simplex 1B

Organism: Homo sapiens
Source: Rat Genome Database disease ontology annotations
Evidence codes: IAGP association of genotype and phenotype

An epidermolysis bullosa simplex that is characterized by widespread blisters that appear at birth or in early infancy and has material basis in heterozygous mutation in the KRT14 gene on chromosome 17q21.

Genes annotated directly (3):
- KLHL24 (kelch like family member 24): IAGP from ClinVar PMID:27798626; IAGP from ClinVar PMID:27889062
- KRT14 (keratin 14): IAGP from ClinVar; IAGP from OMIM; IAGP from ClinVar PMID:10583131; 2 more
- KRT5 (keratin 5): IAGP from ClinVar; IAGP from ClinVar PMID:20199538; IAGP from ClinVar PMID:25741868

Identifier: DOID:0080511
Synonyms: EBS1B; epidermolysis bullosa simplex generalized type; Epidermolysis Bullosa Simplex, Kobner; Epidermolysis Bullosa Simplex, Koebner Type; epidermolysis bullosa simplex Koebner type; generalized EBS
Parent terms: is a autosomal dominant disease; is a epidermolysis bullosa simplex
